Gene list: regulation of odontogenesis of dentin-containing tooth
Species: Homo sapiens
Database: Harmonizome dataset GO Biological Process Annotations 2015
Description: Any process that modulates the frequency, rate or extent of the formation and development of teeth, the hard, bony appendages which are borne on the jaws, or on other bones in the walls of the mouth or pharynx of most vertebrates. (Gene Ontology, GO_0042487)
Link: http://amigo.geneontology.org/amigo/term/GO:0042487
Set type: biological process

Genes (12):
BMP2, BMP4, CSF1, DICER1, DMRT3, FGF8, IFT88, MMP20, NGFR, RUNX2, TNFRSF11B, WNT10A
